bleb
Mus musculus (genes given as human orthologs), Harmonizome dataset MPO Gene-Phenotype Associations

A cell extension characterized by rapid formation, rounded shape, and scarcity of organelles within the protrusions. (Gene Ontology, GO_0032059)

Link: http://www.informatics.jax.org/searches/Phat.cgi?id=MP:0008854
Set type: phenotype
Association: gene-phenotype associations from phenotyping studies of knockout mice
Measurement: association by various assays depending on phenotype

Genes (8):
GLI3, TBXT, LMX1A, CRIM1, FRAS1, GRIP1, FREM1, FREM2
